# ILEOCECUM

Organism: Homo sapiens
Source: Enrichr library TISSUES Curated 2025
Set type: genes or proteins expressed in a tissue or cell type
Resource: https://tissues.jensenlab.org/Search

Genes (50):
B3GNT6 BANK1 CDC42EP4 CDHR3 CIDEB COG4 CREB3L3 CTSC CTSZ DCAF10 DENND1C DHX35 FABP6 FAM111A FAM13A GPATCH2L GUCA2A HCK HHLA2 HKDC1 MAGI3 MARCHF1 METTL25 MFN1 MLLT6
MPZ NAALADL1 NABP1 PAG1 PEX26 PID1 PLA2G2A PMP22 POF1B PPP4R3A RESF1 RNF20 SLC10A2 SLC13A1 SLITRK6 SUSD2 TERF2IP TM4SF20 TMEM260 TMIGD1 TTC38 VIRMA VPS35 VSIG10 YTHDF1
